Organism: Homo sapiens
Source: ChEA3 tissue library, lymphatic
Content: genes co-expressed with the factor in samples of this tissue

Co-expressed genes (300):
POLDIP2 RP11-141C7.2 SPNS1 SMURF2P1 GAPDHS VPS11 RP11-795F19.5 CATSPERZ ZBTB45P1 RP11-402G3.3 SUGT1P1 RP11-84A14.6 AC009120.3 RP11-574E24.3 E2F4 RP11-505K9.4 AC010547.9 CD99P1 ALX3 GS1-259H13.13 BMS1P4 HCG27 NUPR2 CST13P RP11-382B18.5
RNY4P13 TRGV1 CXorf51B HSFY2 TSSK1B AC005779.2 AF011889.5 RP11-392E22.5 RP11-453E17.3 RP5-937E21.8 C16orf82 AC016582.2 RP11-111F5.5 XX-FW81066F1.2 RP11-402G3.5 STRIP1 TUBA3C CTD-2666L21.1 ABHD16A RPS21P4 H2BC1 DEFB109D MRPL35P3 TRPC5OS GPR79P
LA16C-306E5.2 RP11-123K3.4 ALG1L2 RP11-407P15.1 GLUD1P2 AC004381.8 RP11-1223D19.1 PFN1P4 FAM187A RPL23AP53 PFN1P3 ANKRD18CP PDZK1P1 RP13-33H18.1 HCG22 AC096579.13 RP11-128B16.5 TPTE CSPG4P10 SMIM2 PPP1R2B CSPG4P11 ANKRD20A5P SERGEF RP11-763B22.3
RP11-23J9.6 RP11-343C2.9 INCA1 RP1-302G2.5 DEFB109B CTD-2547E10.6 RP11-262H14.11 RFX4 FADD RP11-756A22.7 RP1-172N19.1 ATE1OSP RP11-50E11.2 ADAM7 RP3-465N24.5 PARGP1 ZFP90 ZNF518A AC007875.2 FIGNL2 CSPG4P5 PPP1R2P1 RP3-511B24.5 CTD-2313N18.7 ARMH4
RP11-495P10.10 CDIPTOSP WASHC2EP AC068279.3 RASA4DP CCDC192 NBPF1 RP11-303G3.6 RP11-690I21.3 CCDC196 BMS1P7 RP11-343C2.7 CCDC150P1 PGBD4P3 RNASE11 NR2E3 AC010980.2 LRRC37BP1 RBBP4P2 MIPEPP3 OR5BK1P ESRRAP2 SCAMP1 RP11-458D21.5 ENPP7P1
RP11-23J9.7 ULK4P2 SUGT1P3 INHCAP OR7E47P TRIM26BP LINC00674 SULT1A2 NOL12 PDPK2P PPP1R2 RP11-108M9.5 AGAP5 PSPC1P1 RP11-6B6.3 RP11-885B4.2 CFAP99 RP3-461F17.3 TDH GFOD3P TUBA3E PFN1P6 RP11-104G3.2 FAM238A RPL23AP87
RP11-27I1.4 XXBAC-BPG32J3.20 CCDC180 FUT4 WASHC2FP DCP1A BMS1P2 POLR1HASP RP11-295P9.13 RP11-322N21.2 RP11-73B2.6 FAM236A RIOX1 GNRHR RP11-43F13.1 RP11-55J15.2 THTPA ERICH6 RP4-614O4.11 CCDC200 RP11-475I24.9 PFN1P8 RPL23AP34 MRPS31P4 C6orf47
CCDC179 DNAAF4 RP11-369J21.13 PKD1L3 ST3GAL1P1 BMS1 AC000095.12 CSNK1G1 BMS1P3 HMGB3P20 CTB-161M19.2 RP11-77K12.5 POM121L9P OVCA2 PDXDC2P NBPF5P AC093642.5 RP1-283E3.4 FAM182B FER1L5 GCSHP3 MATN1 SRP54-AS1 RP11-249L12.1 CEP164P1
LINC00680 ZNF550 GOLGA8M ADRB3 CASP8AP2 SYNJ2BP-COX16 AC213203.1 SEC22B LRRC7 TMEM191A VMA12 ERVMER34-1 SDHAP1 TMEM265 ZC3H10 BEND3P3 ZBED1 PDXDC1 RP11-6L6.2 BBOF1 NKAPP1 TMEM102 TTC36 AC130709.1 BRD3OS
RAB3A GPR162 RP11-1223D19.2 RP11-206L10.8 CAPN3 RP11-69H7.2 ADAM20P1 TRGV2 MDP1 PAIP2 OR2C3 MRPL46 RAB28P5 RP11-403I13.9 GS1-600G8.4 WEE2 CH17-478G19.2 RFPL3S CH17-270A2.2 RP11-894J14.5 RP1-37E16.12 AC092835.2 IFT70B NPPA RP11-403I13.4
JRK MRPS31P5 CDK3 SSUH2 UBE2Q2P1 CPT2 PRM2 BEND3P1 ZNF629 KCTD11 TPTE2P2 ZNF705EP TSTD3P SLC71A3P PLA2G15 KCNJ13 AGAP10P PDPR R3HDM2 NEURL4 RP11-697N18.3 OR7E38P C11orf97 RP11-15H20.8 TEX21P
TSGA10IP EIF4ENIF1 RP11-236F9.2 ADPRHL1 SPDYE18 NKX6-2 TMEM191C FDPSP7 AC092651.1 PDPK1 RP11-686G8.1 RP11-113D6.10 ACSM5 ZNF718 RP13-726E6.2 PARG PCBP2 ATG101 RP11-346J10.2 AC007272.3 ZDHHC4 ZFTA PRIM2 RP11-611O2.3 SEPTIN14P19

Transcription factor: ZBTB45 (zinc finger and BTB domain containing 45)
